Disease: Wilson disease
Species: Homo sapiens
Database: Rat Genome Database disease ontology annotations
Description: A metal metabolism disease that is characterized by excess copper stored in various body tissues, particularly the liver, brain, and corneas of the eyes.
Identifier: DOID:893
Synonyms: cerebral pseudoscleroses; cerebral pseudosclerosis; copper storage disease; hepatic form of Wilson disease; Hepatocerebral Degeneration; hepatocerebral degenerations
Parent terms: is a liver disease; is a movement disease; is a basal ganglia disease; is a metal metabolism disorder; is a Nervous System Heredodegenerative Disorders; is a Metabolic Brain Diseases, Inborn
Child terms with annotated genes: Copper-Overload Cirrhosis (11)
Evidence codes: EXP inferred from experiment; IAGP association of genotype and phenotype; IDA direct assay; IEP expression pattern; ISO sequence orthology; ISS sequence or structural similarity

Genes annotated directly (35):
- CYP27B1 (cytochrome P450 family 27 subfamily B member 1): ISO PMID:3348368
- CAMK2A (calcium/calmodulin dependent protein kinase II alpha): EXP from CTD PMID:23519153
- SDHAF2 (succinate dehydrogenase complex assembly factor 2): EXP from CTD PMID:23519153
- PPP3CB (protein phosphatase 3 catalytic subunit beta): EXP from CTD PMID:23519153
- HAMP (hepcidin antimicrobial peptide): EXP from CTD PMID:23519153
- BHMT (betaine--homocysteine S-methyltransferase): EXP from CTD PMID:23519153
- ATP7A (ATPase copper transporting alpha): ISO PMID:27331785
- SASH1 (SAM and SH3 domain containing 1): IAGP from ClinVar PMID:25741868
- ABCC6 (ATP binding cassette subfamily C member 6): IAGP from ClinVar PMID:12673275
- TNF (tumor necrosis factor): EXP from CTD PMID:25002079
- PRNP (prion protein (Kanno blood group)): EXP from CTD PMID:16831968
- ATXN7L3-AS1 (ATXN7L3 antisense RNA 1): IAGP from ClinVar PMID:24033266
- CYP11A1 (cytochrome P450 family 11 subfamily A member 1): IAGP from ClinVar PMID:25741868
- IL6 (interleukin 6): EXP from CTD PMID:25002079
- LOXL2 (lysyl oxidase like 2): EXP from CTD PMID:16023247
- SMPD1 (sphingomyelin phosphodiesterase 1): severity, ISO PMID:17259995
- PKHD1 (PKHD1 ciliary IPT domain containing fibrocystin/polyductin): IAGP from ClinVar PMID:12846734
- ANKS1B (ankyrin repeat and sterile alpha motif domain containing 1B): EXP from CTD PMID:23519153
- LOX (lysyl oxidase): EXP from CTD PMID:16023247
- ASMT (acetylserotonin O-methyltransferase): EXP from CTD PMID:23519153
- ANXA5 (annexin A5): EXP from CTD PMID:21751376; ISO PMID:21751376
- A2M (alpha-2-macroglobulin): EXP from CTD PMID:23519153
- COMMD1 (copper metabolism domain containing 1): ISO from OMIA PMID:10384054
- UBTF (upstream binding transcription factor): IAGP from ClinVar PMID:24033266
- IL10 (interleukin 10): EXP from CTD PMID:25002079
- ATP7B (ATPase copper transporting beta): EXP from CTD PMID:10686180; IAGP from ClinVar; IAGP from OMIM; 147 more | treatment, IDA PMID:15511628; IDA PMID:16803697
- CP (ceruloplasmin): EXP from CTD PMID:22243965; IEP PMID:18556333 | treatment, ISO PMID:15511628
- APOE (apolipoprotein E): EXP from CTD PMID:10686180
- NDUFB7 (NADH:ubiquinone oxidoreductase subunit B7): EXP from CTD PMID:23519153
- SNCA (synuclein alpha): EXP from CTD PMID:23519153
- TIMP1 (TIMP metallopeptidase inhibitor 1): EXP from CTD PMID:26241054
- AHCY (adenosylhomocysteinase): EXP from CTD PMID:23519153
- CXCL8 (C-X-C motif chemokine ligand 8): EXP from CTD PMID:25002079
- PPP3CA (protein phosphatase 3 catalytic subunit alpha): EXP from CTD PMID:23519153
- HMGCR (3-hydroxy-3-methylglutaryl-CoA reductase): ISO PMID:17303181

Further genes annotated to more specific terms (10):
- ACTA2 (actin alpha 2, smooth muscle)
- TGFB1 (transforming growth factor beta 1)
- CASP3 (caspase 3)
- MET (MET proto-oncogene, receptor tyrosine kinase)
- HGF (hepatocyte growth factor)
- KRT7 (keratin 7)
- STAT3 (signal transducer and activator of transcription 3)
- KRT19 (keratin 19)
- SMAD2 (SMAD family member 2)
- MKI67 (marker of proliferation Ki-67)
